Organism: Homo sapiens
Source: Enrichr library Rummagene signatures
Set type: gene sets mined from supplementary tables of open-access papers
Resource: https://rummagene.com/

Labelled up (262):
ACIN1, ACLY, ACOX1, ADAR, ADNP, AFAP1, AGO2, AHCTF1, AKAP1, AKAP9, AMMECR1L, ANKHD1, ANKHD1-EIF4EBP3, ANKRD17, APOBR, ARHGAP25, ATAD2, BAZ1B, BIN2, BNIP2, BPTF, BRCA1, BRWD1, C5AR1, CALD1,
CAMSAP2, CBX3, CBX4, CCDC88A, CCNL1, CDC25B, CDC25C, CDC42EP4, CDCA2, CDK17, CENPC, CENPF, CEP170, CEP250, CHAMP1, CHEK1, CHEK2, COIL, CTPS1, DAB2, DDX21, DDX5, DENND5A, DLGAP5, DNAJC19,
DOCK2, DOCK6, ECT2, ENSA, ESCO2, ESF1, FAM114A2, FBL, FGA, FGB, FGD6, FLNA, FLNB, FN1, FNDC3B, FOXK1, FTSJ1, FTSJ3, GAS2L3, GNL3, GP1BB, GTF2I, GTF3C1, GTPBP4, H1-10,
H1-4, H1-5, HAT1, HCFC1, HMGN1, HNRNPK, HPS5, HSF1, HTATSF1, ILF3, ILRUN, INCENP, IQGAP1, ITPKB, JCAD, JMJD1C, KANSL1, KAT7, KIAA0930, KIAA1217, KIF11, KIF4A, KIF4B, KNL1, KPNA2,
KRTCAP2, LAMTOR1, LCP1, LIG1, LIG3, LMCD1, LMNA, LMNB1, LRWD1, MAP1A, MAP1B, MAP4, MAPRE1, MBD4, MCM2, MDC1, MKI67, MNDA, MORC2, MSANTD2, MTDH, MTUS1, MUC1, NAP1L1, NASP,
NBN, NCAPG, NCAPH, NCBP3, NCOA5, NES, NFIL3, NFRKB, NHSL2, NIFK, NOC2L, NOLC1, NOP2, NOP58, NPM1, NUCKS1, NUCLEOLIN, NUMA1, NUP153, NUP155, NUP188, NUP214, OBI1, ORC1, OSBPL8,
PAG1, PALLD, PALM2AKAP2, PAXBP1, PDS5A, PDS5B, PEX14, PHF3, PIK3AP1, PLEC, PLEK, PLEKHG2, PNN, POLR1G, PPP1R12A, PPP1R18, PRAM1, PRPF3, PRR11, PRRC2A, PRRC2C, PSMD1, PTDSS1, PTPN12, PTPN2,
PTPRK, PUM1, PXDC1, PXN, PYHIN1, RAB13, RAB7A, RANBP2, RASIP1, RBM34, RCSD1, RELB, RFC1, RIF1, RPL12, RPL14, RPS6, RPS6KB1, RPUSD2, RRBP1, RRP1B, RRP36, RSL1D1, RTN3, SAMHD1,
SAMSN1, SCAMP2, SCAMP3, SEPTIN4, SEPTIN7, SH3KBP1, SMARCAD1, SNRPC, SP140, SP140L, SPNS2, SQSTM1, SRRM2, SSRP1, STAT1, STAT5A, STK10, STOM, SUCO, SVIL, TAF15, TAP1, TBC1D5, TCOF1, TELO2,
THEMIS2, TK1, TMEM164, TMEM201, TMPO, TNC, TNFAIP3, TNS3, TNS4, TOP1, TOP2A, TP53BP1, TPD52L2, TPR, TPX2, TTF1, UBA1, UFD1, USP36, USP42, VAMP3, VASP, VIM, VRK3, VSIR,
WAPL, WIPI2, WIZ, XAF1, YRDC, ZBTB21, ZC3H13, ZC3HAV1, ZNF106, ZRSR2, ZRSR2P1, ZYX

Gene list: PMC7019165-thnov10p2115s8.xlsx-Up 361sites-Gene Names
Study: PMC7019165
